Organism: Canis lupus familiaris
Source: Gene Ontology annotations
Aspect: biological process
Evidence codes: IEA electronic annotation

Genes annotated directly (2):
- LRP5 (LDL receptor related protein 5): involved in, IEA
- CRB1 (crumbs cell polarity complex component 1): involved in, IEA

Further genes annotated to more specific terms (20):
- RP1 (RP1 axonemal microtubule associated)
- RPGRIP1L (RPGRIP1 like)
- PROM1 (prominin 1)
- CRB2 (crumbs cell polarity complex component 2)
- RDH13 (retinol dehydrogenase 13)
- CALB1 (calbindin 1)
- NRL (neural retina leucine zipper)
- PROX1 (prospero homeobox 1)
- SDK2 (sidekick cell adhesion molecule 2)
- SAMD7 (sterile alpha motif domain containing 7)
- HIPK2 (homeodomain interacting protein kinase 2)
- PTF1A (pancreas associated transcription factor 1a)
- USH1C (USH1 protein network component harmonin)
- RS1 (retinoschisin 1)
- TFAP2B (transcription factor AP-2 beta)
- ZHX2 (zinc fingers and homeoboxes 2)
- RPGRIP1 (RPGR interacting protein 1)
- SOX9 (SRY-box transcription factor 9)
- THY1 (Thy-1 cell surface antigen)
- LHX1 (LIM homeobox 1)

GO term: retina morphogenesis in camera-type eye
The process in which the anatomical structure of the retina is generated and organized.
Identifier: GO:0060042
Synonyms: retina morphogenesis in camera-style eye; retinogenesis
Parent terms: is a anatomical structure morphogenesis; part of camera-type eye morphogenesis; part of retina development in camera-type eye
Child terms with annotated genes: retina layer formation (8); retinal bipolar neuron differentiation (1); embryonic retina morphogenesis in camera-type eye (3); camera-type eye photoreceptor cell differentiation (11)
